Gene list: Glutathione synthesis and recycling
Species: Homo sapiens
Database: Harmonizome dataset Reactome Pathways
Link: http://www.reactome.org/PathwayBrowser/#/R-HSA-174403
Set type: pathway
Association: protein-pathway associations from curated pathways
Measurement: association by literature curation

Genes (12):
CNDP2, GCLC, GCLM, GGCT, GGT1, GGT2P, GGT3P, GGT5, GGT6, GGT7, GSS, OPLAH
